Organism: Homo sapiens
Source: Harmonizome dataset Reactome Pathways 2024
Set type: pathway
Association: protein-pathway associations from curated pathways
Measurement: association by literature curation

Genes (22):
BTC CDC37 EGF EGFR ERBB2 ERBB3 ERBB4 ERBIN EREG GRB2 HBEGF HRAS HSP90AA1 KRAS NRAS NRG1 NRG2 NRG3 NRG4 PLCG1 SHC1 SOS1

Gene list: Signaling by ERBB2 TMD/JMD mutants
Link: https://reactome.org/PathwayBrowser/#/R-HSA-9665686
